Ilheus virus full_polyprotein 1..3424
Homo sapiens, Enrichr library Virus-Host PPI P-HIPSTer 2020

Set type: human proteins that interact, or are predicted to interact, with a virus or viral protein
Resource: http://phipster.org/

Genes (100):
- ELAVL1 (ELAV like RNA binding protein 1)
- SPINT1 (serine peptidase inhibitor, Kunitz type 1)
- TARS1 (threonyl-tRNA synthetase 1)
- YWHAE (tyrosine 3-monooxygenase/tryptophan 5-monooxygenase activation protein epsilon)
- FN1 (fibronectin 1)
- SMAD3 (SMAD family member 3)
- CTLA4 (cytotoxic T-lymphocyte associated protein 4)
- BRCA1 (BRCA1 DNA repair associated)
- HSPA5 (heat shock protein family A (Hsp70) member 5)
- ARRB2 (arrestin beta 2)
- SIRPB1 (signal regulatory protein beta 1)
- H3-3A (H3.3 histone A)
- EGFR (epidermal growth factor receptor)
- BAG3 (BAG cochaperone 3)
- BIRC2 (baculoviral IAP repeat containing 2)
- WFDC8 (WAP four-disulfide core domain 8)
- CUL1 (cullin 1)
- TRIM28 (tripartite motif containing 28)
- SIRPB2 (signal regulatory protein beta 2)
- GPA33 (glycoprotein A33)
- Q6P2N6
- PAICS (phosphoribosylaminoimidazole carboxylase and phosphoribosylaminoimidazolesuccinocarboxamide synthase)
- ATM (ATM serine/threonine kinase)
- TRGV3 (T cell receptor gamma variable 3)
- RAD23B (RAD23 nucleotide excision repair protein B)
- SFN (stratifin)
- SUMO2 (small ubiquitin like modifier 2)
- ESR1 (estrogen receptor 1)
- HSP90AB1 (heat shock protein 90 alpha family class B member 1)
- COL6A3 (collagen type VI alpha 3 chain)
- AP2A1 (adaptor related protein complex 2 subunit alpha 1)
- SPINT4 (serine peptidase inhibitor, Kunitz type 4)
- COQ7 (coenzyme Q7, hydroxylase)
- APP (amyloid beta precursor protein)
- ITGA4 (integrin subunit alpha 4)
- HSPA8 (heat shock protein family A (Hsp70) member 8)
- YWHAH (tyrosine 3-monooxygenase/tryptophan 5-monooxygenase activation protein eta)
- SPINT3 (serine peptidase inhibitor, Kunitz type 3)
- THY1 (Thy-1 cell surface antigen)
- YWHAG (tyrosine 3-monooxygenase/tryptophan 5-monooxygenase activation protein gamma)
- YWHAZ (tyrosine 3-monooxygenase/tryptophan 5-monooxygenase activation protein zeta)
- IGSF8 (immunoglobulin superfamily member 8)
- CD8B (CD8 subunit beta)
- COL7A1 (collagen type VII alpha 1 chain)
- NCK1 (NCK adaptor protein 1)
- EP300 (EP300 lysine acetyltransferase)
- NFKB1 (nuclear factor kappa B subunit 1)
- SQSTM1 (sequestosome 1)
- ILK (integrin linked kinase)
- STAT1 (signal transducer and activator of transcription 1)
- GSK3B (glycogen synthase kinase 3 beta)
- YWHAQ (tyrosine 3-monooxygenase/tryptophan 5-monooxygenase activation protein theta)
- PIN1 (peptidylprolyl cis/trans isomerase, NIMA-interacting 1)
- HSP90AA1 (heat shock protein 90 alpha family class A member 1)
- XIAP (X-linked inhibitor of apoptosis)
- VCAM1 (vascular cell adhesion molecule 1)
- VPREB3 (V-set pre-B cell surrogate light chain 3)
- IGSF6 (immunoglobulin superfamily member 6)
- VHL (von Hippel-Lindau tumor suppressor)
- YWHAB (tyrosine 3-monooxygenase/tryptophan 5-monooxygenase activation protein beta)
- EZR (ezrin)
- CD8A (CD8 subunit alpha)
- B2M (beta-2-microglobulin)
- PTPRD (protein tyrosine phosphatase receptor type D)
- WFIKKN1 (WAP, follistatin/kazal, immunoglobulin, kunitz and netrin domain containing 1)
- NOTCH1 (notch receptor 1)
- WFIKKN2 (WAP, follistatin/kazal, immunoglobulin, kunitz and netrin domain containing 2)
- UBC (ubiquitin C)
- TP53 (tumor protein p53)
- CSNK2A1 (casein kinase 2 alpha 1)
- CD101 (CD101 molecule)
- CDK2 (cyclin dependent kinase 2)
- CD4 (CD4 molecule)
- CTNNB1 (catenin beta 1)
- SRC (SRC proto-oncogene, non-receptor tyrosine kinase)
- CD7 (CD7 molecule)
- VCP (valosin containing protein)
- TFPI2 (tissue factor pathway inhibitor 2)
- MSN (moesin)
- UBD (ubiquitin like modifier D)
- SPTAN1 (spectrin alpha, non-erythrocytic 1)
- NPM1 (nucleophosmin 1)
- COL28A1 (collagen type XXVIII alpha 1 chain)
- CDKN2A (cyclin dependent kinase inhibitor 2A)
- HAPLN2 (hyaluronan and proteoglycan link protein 2)
- PSME3 (proteasome activator subunit 3)
- EPPIN (epididymal peptidase inhibitor)
- CD244 (CD244 molecule)
- STAT3 (signal transducer and activator of transcription 3)
- GRB2 (growth factor receptor bound protein 2)
- SPINT2 (serine peptidase inhibitor, Kunitz type 2)
- IGSF9 (immunoglobulin superfamily member 9)
- SIRPA (signal regulatory protein alpha)
- IGSF3 (immunoglobulin superfamily member 3)
- PRKAA1 (protein kinase AMP-activated catalytic subunit alpha 1)
- APLP2 (amyloid beta precursor like protein 2)
- AMBP (alpha-1-microglobulin/bikunin precursor)
- TFPI (tissue factor pathway inhibitor)
- ING2 (inhibitor of growth family member 2)
- PAPLN (papilin, proteoglycan like sulfated glycoprotein)
